# GOBP_RESPONSE_TO_HORMONE

Organism: Mus musculus
Source: MSigDB 2026.2.Mm, GO biological process

response to hormone

Members (1073):
a A1bg AA986860 Aanat Abca2 Abca3 Abcc1 Abcc2 Abcc9 Abcg2 Abhd2 Acaa1a Acaca Acat1 Acbd7 Ace Ache Acod1 Acr Acsbg1 Acsl1 Actn2 Actn4 Acvr1c Adam9
Adcy6 Adcy8 Adh1 Adipoq Adipor1 Adipor2 Adora2b Adra1a Adra1b Adra2a Adrm1 Adtrp Agl Agrp Agt Agtr1a Agtr1b Agtr2 Agtrap Agxt Ahcyl1 Ahdc1 Ahr Ahsg Akap13
Akap8 Akr1c18 Akr1c20 Akr1c6 Akt1 Akt2 Akt3 Alad Alas1 Aldh1a2 Aldh1a3 Aldh3a1 Aldob Alpl Ang Ang2 Ang4 Ang5 Ang6 Angptl3 Ankrd13c Ankrd26 Anxa1 Anxa5 Apc
Apoc3 Apol6 Appl1 Appl2 Aqp1 Ar Areg Arid5a Arsa Arsb Arv1 Ash2l Ass1 Asxl1 Atp1a1 Atp1a2 Atp1a3 Atp2a1 Atp2a2 Atp2b1 Atp5f1a Atp6v0a2 Atp6v0b Atp6v0c Atp6v0d1
Atp6v0e Atp6v1a Atp6v1c1 Atp6v1d Atp6v1f Atp6v1g1 Atp6v1h Avpr1a Avpr1b Avpr2 Bace1 Bbs2 Bbs4 Bcar1 Bcar3 Bcas3 Bche Bcl2 Bdnf Bglap Bglap2 Bglap3 Blvra Blvrb Bmal1
Bmp4 Bmp6 Bmp7 Braf Brca1 Brd8 Bsg Btg1 Btg2 C1qtnf12 C1qtnf9 C2cd5 Cacna2d3 Cacybp Cad Calcoco1 Calcr Calm1 Calm2 Calm3 Calr Camk2a Capn1 Capn10 Car2
Car3 Card9 Carm1 Cartpt Casp3 Casp9 Cat Cav1 Cav2 Cbr1 Cbr1b Cbs Ccdc62 Ccdc92 Cckar Ccl19 Ccl2 Ccl21a Ccl21b Ccna2 Ccnd1 Ccnd3 Ccr7 Cd101 Cd24a
Cd2ap Cd38 Cdc6 Cdk12 Cdk2 Cdo1 Ceacam1 Ceacam2 Cela2a Cfl1 Cflar Cga Chuk Cited1 Cited2 Cited4 Cldn1 Cldn18 Cldn4 Clock Cnot1 Cnot2 Cnot3 Cnot9 Cntnap2
Col1a1 Col3a1 Col6a1 Commd3 Comt Cp Cpe Cpeb1 Cpeb2 Cpn1 Cps1 Creb1 Crebrf Crh Crhbp Crhr1 Crhr2 Crk Crkl Crls1 Cry1 Cry2 Csk Csn1s1 Csnk2b
Csrp3 Cst11 Ctbp2 Ctnna1 Ctnnb1 Ctsb Ctsd Ctsh Ctsl Ctss Cul3 Cul5 Cul7 Cuzd1 Cxcl2 Cyba Cybb Cyc1 Cyfip1 Cyp11a1 Cyp11b2 Cyp26a1 Cyp26b1 Cyp27b1 Cyp51
Cyp7b1 Dab2 Dag1 Daxx Ddit4 Ddr2 Ddrgk1 Ddx17 Ddx5 Dennd4c Dhcr24 Dhh Dhrs3 Dnaaf4 Dnai1 Dnaja1 Dusp1 Echdc3 Edn1 Ednra Ednrb Eef2k Efna5 Egr1 Egr2
Eif2b1 Eif2b2 Eif2b3 Eif2b4 Eif2b5 Eif4e Eif4ebp1 Eif4ebp2 Eif6 Enpp1 Ep300 Epha3 Epha5 Epha8 Ephx1 Epm2aip1 Epo Eprs1 Ereg Erfe Erp29 Errfi1 Esr1 Esr2 Esrra
Esrrb Esrrg Etnppl Ezh2 F7 Fabp3 Fam107a Fam114a1 Fam3a Fas Fbn1 Fbp1 Fbxo32 Fbxw8 Fer Ffar3 Fgb Fhl2 Fkbp4 Fkrp Fos Fosb Fosl2 Foxa1 Foxc2
Foxe1 Foxh1 Foxo1 Foxo3 Foxo4 Foxp1 Fshr Fut7 Fyn G6pc1 Gabrb1 Galp Gata1 Gata3 Gata4 Gata6 Gatm Gba1 Gcg Gcgr Gck Gclc Gclm Gdf15 Gdnf
Ggh Gh Ghr Ghrhr Ghrl Ghsr Gkap1 Gkn2 Glb1 Gli3 Glp1r Glp2r Gm1110 Gm11967 Gm42742 Gnai1 Gnaq Gnas Gnrh1 Gnrhr Got1 Gpam Gper1 Gphb5 Gpi1
Gpld1 Gpr150 Gpr173 Gpr21 Gpr22 Gpr82 Gpr83 Gprin3 Gpx1 Grb10 Grb14 Grb2 Greb1l Grk2 Gsk3a Gsk3b Gstm5 Gstp1 Gusb Hadh Hadha Hcls1 Hcn2 Hcrtr1 Hcrtr2
Hdac1 Hdac2 Hdac6 Hdac8 Hdac9 Hes1 Heyl Hhex Hmga1 Hmga2 Hmgb1 Hmgb2 Hmgcs2 Hmox1 Hnmt Hnrnpu Hoxa10 Hoxa11 Hpn Hras Hsd11b2 Hsf1 Hsp90aa1 Hsp90b1 Hspa5
Hspa8 Hspa9 Hspd1 Htr7 Ide Idh1 Ifnb1 Igf1 Igf1r Igf2 Igfbp1 Igfbp2 Igfbp5 Ikbkb Il10 Il17a Il18 Il1b Il1rn Il23r Il3 Il6 Inhba Inhbb Inpp5k
Inppl1 Ins1 Ins2 Insig1 Insig2 Insr Insrr Iqgap1 Irf1 Irf3 Irs1 Irs2 Irs3 Irs4 Isl1 Itga2 Itgb3 Jak1 Jak2 Jak3 Jmjd8 Josd2 Jun Junb Jund
Kank1 Kank2 Kat2b Kbtbd2 Kcnj8 Kcnma1 Kcnq1 Kdm3a Kdm4c Kdm5d Kdm6a Khk Kl Klf11 Klf15 Klf2 Klf3 Klf4 Klf5 Klf9 Kmt2d Kmt2e Krt19 Lancl2 Lats1
Lats2 Lbh Lcat Lcn8 Lep Lepr Leprot Lhcgr Lmbrd1 Lmo3 Lncbate10 Lnpep Lonp1 Lox Lpin1 Lpin2 Lpin3 Lpl Lrp2 Lrp5 Lrrc25 Lta4h Lyn Maob Map1b
Map2k1 Map3k7 Mapk1 Mapk14 Mapk3 Mapkap1 Marcks Mas1 Mb Mbd5 Mbp Mc4r Mdk Mdm2 Me1 Meak7 Med1 Mef2c Mettl21c Mfn2 Mgarp Mir125a Mir125b-1 Mir126a Mir142
Mir143 Mir145a Mir146 Mir148a Mir155 Mir18 Mir195a Mir206 Mir207 Mir21a Mir223 Mir297-1 Mir3065 Mir338 Mir423 Mir451a Mir466 Mir466b-1 Mir466b-2 Mir466b-3 Mir466b-8 Mir466c-1 Mir466e Mir466p Mir486
Mir493 Mir494 Mir574 Mir672 Mir708 Mirlet7e Mkks Mme Mmp13 Mmp14 Mmp19 Mmp2 Mn1 Mrgprh Msi1 Mstn mt-Cytb mt-Nd3 Mtcl2 Mtor Mup1 Mup11 Mup2 Mup3 Mup4
Mup5 Myo1c Myo5a Myod1 Mzb1 Naip1 Naip2 Naip6 Ncf2 Nck1 Ncl Ncoa1 Ncoa2 Ncoa3 Ncoa4 Ncoa5 Ncor1 Ncor2 Ndel1 Nedd4 Nefl Neurod1 Nfe2l2 Nfkb1 Nkx2-1
Nkx3-1 Nkx6-1 Nodal Nono Nos1 Nos2 Nos3 Notch1 Npas4 Npc1 Npffr1 Npffr2 Nppa Npr2 Nr0b1 Nr1d1 Nr1d2 Nr1h2 Nr1h3 Nr1h4 Nr2c1 Nr3c1 Nr3c2 Nr4a1 Nr4a2
Nr4a3 Nr5a1 Nr5a2 Nsmf Ntrk2 Ntrk3 Nucb2 Nucks1 Nudc Obp2a Ocstamp Ogt Opa1 Oprk1 Or51e2 Osbpl8 Ostn Otc Otop1 Oxct1 Oxt Oxtr P2ry4 P2ry6 Padi2
Pak1 Pappa Paqr7 Paqr8 Park7 Parp1 Pax8 Pck1 Pck2 Pcna Pcsk9 Pdcd7 Pde3a Pde3b Pde4d Pdk2 Pdk4 Pdpk1 Pdx1 Pelp1 Per1 Pf4 Pgr Phb1 Phb2
Phex Phip Pias2 Pid1 Pik3ca Pik3r1 Pik3r2 Pik3r3 Pim1 Pip4k2a Pip4k2b Pip4k2c Pklr Pkm Plcb1 Plcd1 Pld1 Pld2 Pln Pml Pnpt1 Pomc Por Pou4f2 Ppara
Ppard Pparg Ppargc1a Ppargc1b Ppp1r9b Ppp3ca Ppp5c Prcp Prkaa1 Prkaa2 Prkaca Prkar1a Prkca Prkcb Prkcd Prkce Prkcg Prkci Prkcq Prkcz Prkd1 Prkdc Prkn Prl Prlh
Prlr Prmt2 Prokr1 Prokr2 Psmc3ip Pten Ptf1a Ptgdr Ptgds Ptger1 Ptger2 Ptger3 Ptger4 Ptges3 Ptgfr Pth Ptk2 Ptpn1 Ptpn11 Ptpn2 Ptpra Ptpre Ptprf Ptprj Ptpru
Pxn Qrfpr Qrfprl Rab10 Rab13 Rab31 Rab8a Rac1 Raf1 Ramp1 Ramp2 Ramp3 Rangap1 Rap1gds1 Rara Rarb Rarg Rarres2 Rb1 Rbbp5 Rbbp7 Rbfox2 Rbm4 Rbp4 Rbx1
Rcan1 Rdx Reg1 Reg2 Reg3a Reg3b Reg3g Rela Ren1 Rerg Rest Retn Rhoa Rhoq Rnf14 Rnf6 Rnf7 Rock1 Rock2 Rpe65 Rpl27 Rpl32 Rps6 Rps6kb1 Rps6kb2
Rwdd1 Rxfp1 Rxfp2 Rxra Rxrb Rxrg S100b Safb Safb2 Scap Scgb1a1 Scgb2a2 Scly Scn11a Scnn1a Scnn1b Scnn1g Sco1 Serpina11 Serpina12 Serpina1a Serpina1b Serpina1c Serpina1d Serpina1e
Serpina3c Serpina3f Serpina3g Serpina3i Serpina3k Serpina3m Serpina3n Serpina7 Serpinb9d Serpinb9e Serpinb9g Serpinb9h Serpinf1 Sesn2 Sesn3 Sfr1 Sfrp1 Sgcb Sgk1 Sh2b2 Shc1 Shoc2 Shq1 Sik2 Sirt1
Sirt6 Skp2 Slc12a3 Slc24a4 Slc25a33 Slc26a5 Slc26a6 Slc27a1 Slc27a4 Slc2a1 Slc2a4 Slc2a8 Slc30a10 Slc34a2 Slc39a14 Slc6a3 Slc9a1 Slco1b2 Slit2 Slit3 Smad3 Smad6 Smarca4 Smarcc1 Smyd3
Snai2 Snw1 Snx5 Socs1 Socs2 Socs3 Socs7 Sorbs1 Sord Sorl1 Sort1 Sos1 Sos2 Sost Sox10 Sox30 Sp1 Spp1 Srarp Src Srd5a2 Srebf1 Srebf2 Srf Srsf3
Srsf5 Srsf6 Sst Sstr1 Sstr2 Sstr3 Sstr4 Sstr5 Star Stat1 Stat2 Stat3 Stat4 Stat5a Stat5b Stat6 Stc1 Stc2 Steap2 Stk39 Strn3 Sts Stxbp3 Stxbp4 Sult1a1
Sva Syap1 Tac1 Tacr1 Taf7 Tat Tbc1d4 Tbl1x Tbx1 Tbx2 Tbx21 Tcf12 Tcf21 Tcf7l2 Tdo2 Tek Tfpi Tg Tgfb1 Tgfb2 Tgfb3 Tgfbr1 Tgfbr3 Tgif1 Th
Thap11 Thra Thrb Timp1 Timp2 Timp3 Timp4 Tmf1 Tnf Tnfrsf11a Tnfsf4 Tns2 Tomm70a Top1 Trarg1 Trerf1 Trh Trib3 Trim24 Trim25 Trim63 Trim68 Trim72 Trip4 Trp63
Trpv4 Tsc1 Tsc2 Tshr Tspo Txnip Tyk2 Uba5 Ube2i Ube2l3 Ube3a Ubr5 Uchl3 Ucn Ucn2 Ucn3 Ucp1 Ucp2 Ucp3 Ufl1 Ufm1 Ufsp2 Ugcg Ugt1a1 Ugt1a2
Ugt1a6a Ugt1a6b Ugt1a7c Ugt1a8 Ugt1a9 Umodl1 Uprt Uqcrfs1 Uri1 Usf1 Uso1 Usp26 Usp8 Vamp2 Vdr Vgf Vps11 Vps13c Vps18 Vps54 Vwa2 Wbp2 Wdtc1 Wnk4 Wnt1
Wnt10b Wnt7a Wt1 Xbp1 Yap1 Ywhag Ywhah Yy1 Zbed3 Zbtb7a Zbtb7b Zdhhc7 Zfp106 Zfp36 Zfp366 Zfp36l1 Zfp36l2 Zfp536 Zfp592 Zfp747 Zfp747l1 Zfp764 Zmiz1

Exact source: GO:0009725
